Compound: EXAMORELIN
Species: Homo sapiens
Database: Probes & Drugs

Targets (4):
- CD36 (CD36 molecule (CD36 blood group)): biochemical pActivity 5.51
- ESR1 (estrogen receptor 1): biochemical pActivity 8.22
- GHRHR (growth hormone releasing hormone receptor): modulator
- GHSR (growth hormone secretagogue receptor): biochemical pActivity 7.75; cellular pActivity 7.8
